Olmsted syndrome, X-linked
Homo sapiens, GenCC gene-disease validity submissions

Identifier: MONDO:0010486

Genes (1):
- MBTPS2 (membrane bound transcription factor peptidase, site 2): limited (x-linked, Ambry Genetics); strong (x-linked, G2P) PMID:24313295 PMID:25886873
